Organism: Mus musculus
Source: singleCellBase
Tissue: Blood

Markers, PMID 30561324 (2):
Eng, Lin-c-kit

Cell type: Cfu-e, Blood
Papers: Murine HSCs contribute actively to native hematopoiesis but with reduced differentiation capacity upon aging
